# histone H3K4 trimethyltransferase activity

Organism: Schizosaccharomyces pombe
Source: Gene Ontology annotations
Aspect: molecular function
Evidence codes: EXP inferred from experiment; IEA electronic annotation; IMP mutant phenotype

Catalysis of the reaction: L-lysyl4-[histone H3] + 3 S-adenosyl-L-methionine = 2 H+ + N6,N6-trimethyl-L-lysyl4-[histone H3] + 3 S-adenosyl-L-homocysteine. This reaction is the successive addition of three methyl groups to the unmethylated lysine residue at position 4 of histone H3, producing histone H3K4me3.

Genes annotated directly (1):
- set1 (histone H3-K4 methyltransferase Set1): enables, EXP PMID:12589755; IMP (has input hht1) PMID:15550243; IMP (has input hht3) PMID:15550243; IMP (has input hht2) PMID:15550243; 1 more

Identifier: GO:0140999
Synonyms: histone H3K4 trimethylase activity; histone lysine N-trimethyltransferase activity (H3-K4 specific)
Parent terms: is a histone H3K4 methyltransferase activity
